# interneuron

Organism: Drosophila melanogaster
Source: FlyBase phenotype annotations (phenotypic class, or the anatomical structure affected)

A neuron that is entirely confined to the central nervous system and is neither a sensory neuron nor a motor neuron.

Genes whose perturbation gives this phenotype (5):
- Chi (Chip): Chi<e5.5> (embryonic stage) PMID:10751171
- HGTX (HGTX): HGTX<D25> PMID:15456721
- hkb (huckebein): hkb<2> PMID:8734499
- robo1 (roundabout 1): robo1<2> (embryonic stage) PMID:10479692
- tup (tailup): tup<isl-1> (embryonic stage) PMID:9115734

Further genes annotated to more specific terms (271):
Pc, mir-263b, Smox, fand, fldA, hh, ey, ttk, Gbeta13F, dac, PlexB, ph-p, Hr51, Atpalpha, CadN, mTor, Nmnat, Wnt5, Mcm3, gsb, acj6, Notum, Dscam1, mAChR-A, brat,
wor, ogre, jing, sim, Pka-R1, kuz, Synj, kirre, mmy, l(2)gl, aux, numb, Fas2, GluClalpha, norpA, rho, ems, vnd, ric8a, Pi3K59F, erm, ap, skl, arm, para,
N, spt4, babo, insc, beat-IV, Uvrag, Lrp4, Dscam2, D, dpr10, caps, trn, Fili, Snr1, usp, run, PlexA, CycA, drl, pea, Pi3K92E, hep, meigo, plum, chb,
S, seq, CCKLR-17D1, chico, nrm, drosha, svp, cas, hth, sd, Rcc1, Nrx-1, hb, DIP-beta, nub, TrpRS, Nup358, dsh, tin, Tace, Ptp52F, Atx2, side-VII, eya, Toll-6,
nab, Tsc1, bgm, disco, Atg1, gsb-n, Spt5, gcm, Surf6, ken, Sos, DCTN1-p150, Mkk4, mute, spdo, sens, Ubx, vam, Scm, SkpA, elav, SREBP, put, SoxN, Ten-a,
fra, Bap55, park, en, lbe, Cdc42, Dlic, shakB, CkIIbeta, Dcr-1, bsk, Lim1, bsh, Sumo, Rheb, lwr, CycE, Appl, side-IV, Tbcb, mud, stg, SMC1, Prosap, Delta,
Pten, Irk2, mir-210, velo, Nrg, Fer2, Pen, Ppt1, Sema2a, neur, Atg6, raptor, eg, Fmr1, wit, Sod1, Prp8, Strip, Vps15, prd, slmb, gbb, Gr28b, Abl, Hr39,
grh, RNaseZ, SLC5A11, futsch, Imp, Dbx, foxo, Su(H), lola, fz, amn, E(Pc), FoxP, glu, ago, sqz, mira, fru, Wnt10, dap, mbm, hll, dock, Tbcd, HDAC3,
GlyRS, Galphai, drpr, ptc, sti, CycT, mam, bun, chic, InR, Tango14, Ctr9, Sh, pros, Ypel, dpr6, mbt, chinmo, CG9003, Pgam5, AGO1, mas, Mad, ind, Antp,
Pcl, kn, tko, HDAC1, nAChRalpha7, orion, Med, brm, ben, nerfin-1, ct, Rca1, Rab5, mamo, bi, DIP-alpha, ftz-f1, mop, E2f1, Vap33, mbd, fuss, pasha, Cul1, Cdk5alpha,
Sce, Brr2, Psc, sni, mle, Sema1a, hiw, sev, sli, Cap-D2, CCKLR-17D3, dimm, ato, 18w, vvl, kis, Nlg4, GlnRS, fz2, dom, Bx

Identifier: FBbt:00005125
Synonyms: central neuron
Parent terms: is a neuron; part of central nervous system
Child terms with annotated genes: FMRFamide SE2 neuron (1); small field neuron (1); large field neuron (3); mushroom body intrinsic neuron (57); local neuron (7); adult interneuron (146); larval interneuron (100); primary interneuron (148); input/output neuron (91)
